Curated Gene Ontology annotations of one organism
Evidence codes: EXP inferred from experiment; IC inferred by curator; IDA direct assay; IMP mutant phenotype; IPI physical interaction; ISS sequence or structural similarity

extracellular region (cellular component, GO:0005576)
- flaC (Secreted flagellin C): located in, EXP PMID:15228533
- ciaD (Campylobacter invasion antigen D): located in, EXP PMID:33637714; located in, EXP PMID:24144181

periplasmic space (cellular component, GO:0042597)
- tupA (Tungstate-binding protein TupA): located in, EXP PMID:19818021
- nrfA (nitrite reductase (cytochrome; ammonia-forming)): part of, IDA PMID:17241202

plasma membrane (cellular component, GO:0005886)
- corA (Magnesium transport protein CorA): located in, ISS
- feoB (Fe(2+) transporter FeoB): located in, ISS

protein-DNA complex (cellular component, GO:0032993)
- Cj0355c (Two-component regulator): part of, IPI with RefSeq:NC_002163.1 PMID:23065977
- perR (Peroxide stress regulator): part of, IPI with RefSeq:NC_002163.1 PMID:21908670
- cmeR (HTH tetR-type domain-containing protein): part of, IMP PMID:15728904

D-glycero-D-manno-heptose 7-phosphate biosynthetic process (biological process, GO:2001061)
- gmhA2 (Phosphoheptose isomerase 2): involved in, IDA PMID:31449400

D-glycero-D-manno-heptose 7-phosphate metabolic process (biological process, GO:2001060)
- hddA (D-glycero-alpha-D-manno-heptose 7-phosphate kinase): involved in, IDA PMID:31449400

DNA protection (biological process, GO:0042262)
- dps (DNA protection during starvation protein): involved in, IDA PMID:23435977

DNA repair (biological process, GO:0006281)
- recA (Protein RecA): involved in, IMP PMID:19376866

GDP-mannose biosynthetic process (biological process, GO:0009298)
- hddC (D-glycero-alpha-D-manno-heptose 1-phosphate guanylyltransferase): involved in, IDA PMID:31449400

UDP-glucuronate biosynthetic process (biological process, GO:0006065)
- kfiD (UDP-glucose 6-dehydrogenase): involved in, IDA PMID:33621065

adhesion of symbiont to host cell (biological process, GO:0044650)
- Cj0268c (Band 7 domain-containing protein): involved in, IMP PMID:24303031

anaerobic respiration (biological process, GO:0009061)
- nrfA: involved in, IMP PMID:17241202

capsule polysaccharide biosynthetic process (biological process, GO:0045227)
- hddC: involved in, IC PMID:31449400
- gmhA2: involved in, IC PMID:31449400
- Cj1427c (GDP-D-glycero-alpha-D-manno-heptose dehydrogenase): involved in, IDA PMID:32168448
- Cj1416c (CTP:phosphoglutamine cytidylyltransferase): involved in, IDA PMID:17675288
- Cj1437c (Dihydroxyacetone phosphate transaminase Cj1437c): involved in, IDA PMID:34505775
- Cj1418c (L-glutamine kinase): involved in, IDA PMID:17675288
- hddA: involved in, IC PMID:31449400
- Cj1436c (L-serine phosphate decarboxylase Cj1436c): involved in, IDA PMID:34505775
- kfiD: involved in, IC PMID:33621065

carbohydrate biosynthetic process (biological process, GO:0016051)
- legG (GDP/UDP-N,N'-diacetylbacillosamine 2-epimerase (hydrolyzing)): involved in, IDA PMID:19282391
- legI (N,N'-diacetyllegionaminic acid synthase): involved in, IDA PMID:19282391

lipopolysaccharide biosynthetic process (biological process, GO:0009103)
- legF (CMP-N,N'-diacetyllegionaminic acid synthase): involved in, IDA PMID:19282391

negative regulation of DNA-templated transcription (biological process, GO:0045892)
- Cj0355c: involved in, EXP PMID:23065977
- cmeR: involved in, EXP PMID:18178742

nucleotide-sugar biosynthetic process (biological process, GO:0009226)
- hddC: involved in, IDA PMID:31449400
- Cj1437c: involved in, IDA PMID:34505775
- hddA: involved in, IDA PMID:31449400

positive regulation of DNA-templated transcription (biological process, GO:0045893)
- Cj0355c: involved in, EXP PMID:23065977
- nssR (Cyclic nucleotide-binding domain-containing protein): involved in, EXP PMID:21199674

positive regulation of bacterial-type flagellum assembly (biological process, GO:1902210)
- flhB (Flagellar biosynthetic protein FlhB): involved in, IMP PMID:12055288

protein N-linked glycosylation (biological process, GO:0006487)
- pglD (UDP-N-acetylbacillosamine N-acetyltransferase): involved in, IDA PMID:17087520
- pglH (GalNAc-alpha-(1->4)-GalNAc-alpha-(1->3)-diNAcBac-PP-undecaprenol alpha-1,4-N-acetyl-D-galactosaminyltransferase): involved in, IDA PMID:16186480
- pglK (Protein glycosylation K): involved in, IDA PMID:16547029
- pglB (Undecaprenyl-diphosphooligosaccharide--protein glycotransferase): involved in, IDA PMID:16356848
- pglC (Undecaprenyl phosphate N,N'-diacetylbacillosamine 1-phosphate transferase): involved in, IDA PMID:16618123
- pglI (GalNAc(5)-diNAcBac-PP-undecaprenol beta-1,3-glucosyltransferase): involved in, IDA PMID:16186480
- pglJ (N-acetylgalactosamine-N,N'-diacetylbacillosaminyl-diphospho-undecaprenol 4-alpha-N-acetylgalactosaminyltransferase): involved in, IDA PMID:16186480
- pglA (N,N'-diacetylbacillosaminyl-diphospho-undecaprenol alpha-1,3-N-acetylgalactosaminyltransferase): involved in, IDA PMID:16186480

protein homotetramerization (biological process, GO:0051289)
- Cj1427c: involved in, IDA PMID:32168450

(3R)-hydroxyacyl-[acyl-carrier-protein] dehydratase activity (molecular function, GO:0019171)
- fabZ (3-hydroxyacyl-[acyl-carrier-protein] dehydratase FabZ): enables, IDA PMID:19280690

2-C-methyl-D-erythritol 2,4-cyclodiphosphate synthase activity (molecular function, GO:0008685)
- ispDF (Bifunctional enzyme IspD/IspF): enables, EXP PMID:15233799

2-C-methyl-D-erythritol 4-phosphate cytidylyltransferase activity (molecular function, GO:0050518)
- ispDF: enables, EXP PMID:15233799

2-amino-4-hydroxy-6-hydroxymethyldihydropteridine diphosphokinase activity (molecular function, GO:0003848)
- folK (2-amino-4-hydroxy-6-hydroxymethyldihydropteridine pyrophosphokinase): enables, ISS

5'-3' DNA helicase activity (molecular function, GO:0043139)
- pif1 (ATP-dependent DNA helicase Pif1): enables, EXP PMID:23657261

ATP binding (molecular function, GO:0005524)
- hddA: enables, ISS

ATP hydrolysis activity (molecular function, GO:0016887)
- pif1: enables, EXP PMID:23657261

D-glycero-beta-D-manno-heptose 1,7-bisphosphate 7-phosphatase activity (molecular function, GO:0034200)
- gmhB (D-glycero-alpha-D-manno-heptose-1,7-bisphosphate 7-phosphatase): enables, ISS

D-sedoheptulose 7-phosphate isomerase activity (molecular function, GO:0008968)
- gmhA2: enables, IDA PMID:31449400

DNA-binding transcription activator activity (molecular function, GO:0001216)
- Cj0355c: enables, IPI with RefSeq:NC_002163.1 PMID:23065977

DNA-binding transcription repressor activity (molecular function, GO:0001217)
- Cj0355c: enables, IPI with RefSeq:NC_002163.1 PMID:23065977
- cmeR: enables, IMP PMID:15728904

GDP binding (molecular function, GO:0019003)
- Cj1427c: enables, IDA PMID:32168450

L-malate dehydrogenase (NAD+) activity (molecular function, GO:0030060)
- mdh (Probable malate dehydrogenase): enables, ISS

NAD binding (molecular function, GO:0051287)
- kfiD: enables, IDA PMID:33621065

NADH binding (molecular function, GO:0070404)
- Cj1427c: enables, IDA PMID:32168450

S-methyl-5-thioadenosine phosphorylase activity (molecular function, GO:0017061)
- pgeF (Peptidoglycan editing factor PgeF): enables, ISS

UDP-glucose 6-dehydrogenase activity (molecular function, GO:0003979)
- kfiD: enables, IDA PMID:33621065

acyltransferase activity, transferring groups other than amino-acyl groups (molecular function, GO:0016747)
- pglD: enables, IDA PMID:17087520

adenosine deaminase activity (molecular function, GO:0004000)
- pgeF: enables, ISS

carboxy-lyase activity (molecular function, GO:0016831)
- Cj1436c: enables, IDA PMID:34505775

cytidylyltransferase activity (molecular function, GO:0070567)
- Cj1416c: enables, IDA PMID:30929435; enables, IDA PMID:29023101

glucosyltransferase activity (molecular function, GO:0046527)
- pglI: enables, IDA PMID:16186480

glycosyltransferase activity (molecular function, GO:0016757)
- pglB: enables, IDA PMID:16356848

guanylyltransferase activity (molecular function, GO:0070568)
- hddC: enables, IDA PMID:31449400

hexosyltransferase activity (molecular function, GO:0016758)
- pglH: enables, IDA PMID:16186480
- pglJ: enables, IDA PMID:16186480
- pglA: enables, IDA PMID:16186480

hippurate hydrolase activity (molecular function, GO:0047980)
- hipO (Hippurate hydrolase): enables, EXP PMID:7730270

hydrolase activity, hydrolyzing O-glycosyl compounds (molecular function, GO:0004553)
- legG: enables, IDA PMID:19282391

identical protein binding (molecular function, GO:0042802)
- Cj1427c: enables, IDA PMID:32168450
- fur (Ferric uptake regulation protein): enables, IPI with UniProtKB:P0C631 PMID:22665794
- kfiD: enables, IDA PMID:33621065

kinase activity (molecular function, GO:0016301)
- hddA: enables, IDA PMID:31449400

lipopolysaccharide floppase activity (molecular function, GO:0015437)
- pglK: enables, IDA PMID:16498400

magnesium ion binding (molecular function, GO:0000287)
- gmhB: enables, ISS
- hddA: enables, ISS

nitric oxide reductase activity (molecular function, GO:0016966)
- nrfA: enables, IMP PMID:17241202

nucleotidyltransferase activity (molecular function, GO:0016779)
- legF: enables, IDA PMID:19282391

phosphotransferase activity, for other substituted phosphate groups (molecular function, GO:0016780)
- pglC: enables, IDA PMID:16618123

phosphotransferase activity, nitrogenous group as acceptor (molecular function, GO:0016775)
- Cj1418c: enables, IDA PMID:30142271; enables, IDA PMID:28650156

protein binding (molecular function, GO:0005515)
- dcd (dCTP deaminase): enables, IPI with UniProtKB:Q9PMS6 PMID:17615063
- flaD (Flagellin): enables, IPI with UniProtKB:Q0P8F0 PMID:17615063
- cheV (Chemotaxis protein): enables, IPI with UniProtKB:Q0PB65 PMID:17615063
- Cj0706 (C4-type zinc ribbon domain-containing protein): enables, IPI with UniProtKB:Q0PAK4 PMID:17615063
- Cj1465 (Flagellar protein FlgN): enables, IPI with UniProtKB:Q0PA11 PMID:17615063
- motB (OmpA-like domain-containing protein): enables, IPI with UniProtKB:Q0P9G0 PMID:17615063; enables, IPI with UniProtKB:Q0P9X3 PMID:17615063; enables, IPI with UniProtKB:Q0PAR8 PMID:17615063
- exbD3 (ExbD/tolR family transport protein): enables, IPI with UniProtKB:Q0PBH3 PMID:17615063
- Cj0926 (Membrane protein): enables, IPI with UniProtKB:Q0PBH3 PMID:17615063
- rpoN (RNA polymerase sigma-54 factor): enables, IPI with UniProtKB:Q0PAH3 PMID:17615063
- accD (Acetyl-coenzyme A carboxylase carboxyl transferase subunit beta): enables, IPI with UniProtKB:Q0P926 PMID:17615063
- Cj0599 (OmpA-like domain-containing protein): enables, IPI with UniProtKB:Q0PBH3 PMID:17615063
- cheW (CheW-like domain-containing protein): enables, IPI with UniProtKB:Q0PBM2 PMID:17615063
- Cj0448c (Methyl-accepting transducer domain-containing protein): enables, IPI with UniProtKB:Q0PBM1 PMID:17615063
- cheA (histidine kinase): enables, IPI with UniProtKB:Q0PBM3 PMID:17615063
- hspR (HTH merR-type domain-containing protein): enables, IPI with UniProtKB:Q0PC10 PMID:17615063
- Cj1374c (dITP/XTP pyrophosphatase): enables, IPI with UniProtKB:Q9PN07 PMID:17615063
- Cj1094c (Sec translocon accessory complex subunit YajC): enables, IPI with UniProtKB:Q0PBH3 PMID:17615063

protein homodimerization activity (molecular function, GO:0042803)
- kfiD: enables, IDA PMID:33621065

pyridoxal phosphate binding (molecular function, GO:0030170)
- Cj1437c: enables, IDA PMID:34505775
- Cj1436c: enables, IDA PMID:34505775

sequence-specific DNA binding (molecular function, GO:0043565)
- perR: enables, IPI with RefSeq:NC_002163.1 PMID:21908670

transaminase activity (molecular function, GO:0008483)
- Cj1437c: enables, IDA PMID:34505775

transcription cis-regulatory region binding (molecular function, GO:0000976)
- Cj0355c: enables, IPI with RefSeq:NC_002163.1 PMID:23065977
- cmeR: enables, IMP PMID:15728904

transferase activity, transferring alkyl or aryl (other than methyl) groups (molecular function, GO:0016765)
- legI: enables, IDA PMID:19282391

zinc ion binding (molecular function, GO:0008270)
- gmhB: enables, ISS

Organism: Campylobacter jejuni subsp. jejuni NCTC 11168 = ATCC 700819
